GO term: positive regulation of cell adhesion involved in single-species biofilm formation
Species: Saccharomyces cerevisiae S288C
Database: Gene Ontology annotations
Description: Any process that activates or increases the frequency, rate or extent of cell adhesion involved in single-species biofilm formation.
Identifier: GO:1900189
Synonyms: up regulation of cell adhesion involved in single-species biofilm formation; up-regulation of cell adhesion involved in single-species biofilm formation; upregulation of cell adhesion involved in single-species biofilm formation
Parent terms: is a positive regulation of cell-substrate adhesion
Regulates: positively regulates cell adhesion involved in single-species biofilm formation
Aspect: biological process
Evidence codes: IMP mutant phenotype

Genes annotated directly (2):
- FLO8 (pseudo): involved in, IMP PMID:18202364
- SNF2 (SWI/SNF catalytic subunit SNF2): involved in, IMP PMID:18202364
